Organism: Homo sapiens
Source: HGNC gene groups

Members (27):
ELANE, PGA3, MMP14, CELA2A, PGA5, CTSB, MMEL1, PGA4, MMP9, CTSV, MMP12, CELA2B, CTSF, CTSG, MME, CTSL, CTSK, PRSS3, PRSS1, CELA1, CTSS, MMP2, MMP7, PRTN3, CTRB1,
PRSS2, CTRB2

Gene group: Elastases
Elastases are proteases capable of degrading mature cross-linked elastin. Elastases are found in different classes of protease: the matrix metalloproteinases (MMPs), aspartic proteases, serine proteases and cysteine proteases. Elastin cleavage by certain enzymes requires pre-damage of elastin, occurring as a result of aging processes, as has for instance been described for the serine protease human leukocyte elastase (ELANE) or metalloendopeptidase neprilysin (MME). References: PMID:32530323.
Identifier: HGNC group 3607
